# PHOX2A (paired like homeobox 2A)

Organism: Homo sapiens
Source: ChEA3 tissue library, cervix
Content: genes co-expressed with the factor in samples of this tissue

Co-expressed genes (300):
ST13P21, RP11-408I18.9, RPS2P6, CHCHD2P3, C12orf57, LEKR1, LINC03040, TRIM58, ADGRF3, TULP1, OR7A5, RTEL1-TNFRSF6B, H2BC20P, HIGD2B, HIGD1AP5, EPB42, RPL3L, NANOS3, ZAR1L, ACSM6, H2AC1, ARFRP1, RP11-109L13.5, SSR4P1, RNF151,
TSGA10IP, H1-12P, ABLIM2, HEXIM2, H4C10P, RP1-130L23.1, TMEM107, H2AC14, MARCHF10, SENP3-EIF4A1, INPP5D, TSSK6, CH17-53B9.4, TREHP1, DIS3L2P1, RP11-305E17.4, PPP1R27, TMT1AP1, PPP1R1B, RP11-407P18.1, H2BC1, NTRK1, OR10J6P, AQP2, AL358852.1,
FBXO47, ARIH2OS, CLDN19, CFAP57, GARIN5B, AIFM3, RP11-512N21.1, RP11-745A24.3, RP11-864G5.7, SSR1P2, RP11-480D4.4, CHCT1, ADAM24P, LL0XNC01-39B3.1, TTLL13, AC004980.7, POTEH, ATP5MFP1, WDR38, RP11-114H24.4, ZNF619P1, TSNAX-DISC1, CPA2, H2BC8, ARC,
GADD45B, RNF225, IFITM9P, ST7L, TMEM95, H2AC17, B3GALT4, AC083855.5, H3C1, CALR3, RP11-727F15.14, PSD, TEX22, HCFC1R1, H2AC4, AGRP, AF131216.1, H2AC25, H3C4, SLC35G6, SACK1C, PRAMENP, ZNF8-ERVK3-1, RPL7P42, CEP44,
RP11-144G6.13, TPH2, RP11-548K12.6, TPRXL, TGIF1, RP11-505K9.3, GDF9, ZPBP, H4C8, H2AC12, WSCD1, H2AC11, GLYCTK, C10orf55, RTEL1, TUBA4B, RP11-481K16.2, KCNN2, H2AC8, IER2, STX16-NPEPL1, TPI1P2, AC073072.1, H2BC2P, STPG2,
ABHD14A-ACY1, TMEM190, SLC6A2, H4C2, FAM86MP, H4C14, NUP210L, H2BC21, AXDND1, FAM86B3P, SEBOX, PATL2, RP5-875O13.6, H3-4, UFSP1, C11orf68, PMS2P2, CPN2, RP3-522J7.5, DYNAP, CDC42EP2, CSRNP1, H2BC5, LSMEM2, STK16,
OR8B9P, H4C16, MIP, CIMIP2A, AC019206.1, RP11-308D16.2, ALG1L13P, MCTS2, AP001187.11, PCP2, H3C13, RP11-697E2.6, RP11-69H7.4, OR7E18P, H2BC12, MEMO1P4, TOB2P1, LL0XNC01-138C3.2, SBK1, H3C15, H3C14, GPR61, MED9, AC090958.1, TMPOP2,
TMEM212, RP11-430L17.1, KLK4, H4C5, H2AC10P, H2AC19, PXT1, CTB-180A7.8, SLC25A45, ZFAND2B, CIMAP1A, ARMC7, ELP6, ZNF354B, WDR74, AMOTL2, SH2D2A, RP11-760D2.12, NPW, CHRDL2, EXOC3L4, AC073063.10, MUS81, H2BC14, MECOM,
NENFP1, RP11-1109M24.12, GNG7, LNP1, RP11-361M10.4, RP11-200A13.3, ZNF408, H2AC18, RP11-434D2.9, H2BC15, DNM1P38, AC012314.19, BEST1, H2AC21, PEX16, PIK3C2G, AC092066.6, ZC3H12A, CYCSP2, TP53TG5, MYRF, VN1R2, PLSCR2, ANKLE1, CTC-479C5.11,
ATP6V0A4, H4C15, HES1, TRIM11, C21orf58, BTBD18, LLNLR-271C9.1, AC107081.1, CYP2C58P, MAGEA2B, H2AC20, H2AC13, RP11-548K12.4, TSSC4, RP11-384A12.1, DOC2GP, AC005786.3, H1-4, MXD3, DBIL5P, RP1-34B20.21, JUNB, AC241585.1, CRIPTOP7, RP11-299J3.6,
H2AC7, SACK1E, SLC25A47, KATNB1, PTCH2, RP11-365P13.6, H2BC18, TIMM10B, C2orf42, ZKSCAN5, RPS6KL1, C9orf43, HMBS, RPL7P30, RP11-173M1.5, C20orf144, H3C7, BEST4, RPS20P31, TLCD1, RP11-63K6.1, CLDN10, H1-5, NFKBIE, ING1,
RP5-964H19.4, H2BC13, KB-226F1.4, NUAK2, ARHGEF16, H4C3, PCID2, DNAJB12, CTC-308K20.3, H3C8, ZBTB48, DUSP1, FASTKD4, TRPM5, RFESD, TRAF2, MLLT11, ZNF319, H2AC6, ELOCP28, C16orf90, RP11-864I4.1, FAAP20, AC078974.2, MCCD1
